amebiasis
Homo sapiens, Harmonizome dataset DISEASES Text-mining Gene-Disease Association Evidence Scores

A parasitic protozoa infectious disease that involves infection caused by the amoeba Entamoeba histolytica. Amebic invasion of the intestinal lining causes dysentery, colitis or diarrhea. The infection can also spread through the blood to the liver and, rarely, to the lungs, brain or other organs. (Human Disease Ontology, DOID_9181)

Set type: disease
Association: gene-disease associations from automated text-mining of biomedical literature
Measurement: association by text-mining

Genes (123):
- KRT9 (keratin 9)
- MYO1B (myosin IB)
- CD79A (CD79a molecule)
- CPA5 (carboxypeptidase A5)
- CABP5 (calcium binding protein 5)
- CABP2 (calcium binding protein 2)
- HKDC1 (hexokinase domain containing 1)
- AIG1 (androgen induced 1)
- RPL23A (ribosomal protein L23a)
- HK1 (hexokinase 1)
- CABP1 (calcium binding protein 1)
- ALAS1 (5'-aminolevulinate synthase 1)
- TXN (thioredoxin)
- RPL27A (ribosomal protein L27a)
- HK3 (hexokinase 3)
- COTL1 (coactosin like F-actin binding protein 1)
- COLEC12 (collectin subfamily member 12)
- NPL (N-acetylneuraminate pyruvate lyase)
- RPS10 (ribosomal protein S10)
- CGN (cingulin)
- TJP2 (tight junction protein 2)
- LEPR (leptin receptor)
- AHSA1 (activator of HSP90 ATPase activity 1)
- PIGM (phosphatidylinositol glycan anchor biosynthesis class M)
- SPARC (secreted protein acidic and cysteine rich)
- RAD54B (RAD54 homolog B)
- RPE (ribulose-5-phosphate-3-epimerase)
- REG1B (regenerating family member 1 beta)
- SH3RF1 (SH3 domain containing ring finger 1)
- RAD52 (RAD52 DNA repair protein)
- CHRM2 (cholinergic receptor muscarinic 2)
- KDELR1 (KDEL endoplasmic reticulum protein retention receptor 1)
- RPL3 (ribosomal protein L3)
- ACTR2 (actin related protein 2)
- RNASET2 (ribonuclease T2)
- FEZF1 (FEZ family zinc finger 1)
- FEZF2 (FEZ family zinc finger 2)
- LTF (lactotransferrin)
- GPI (glucose-6-phosphate isomerase)
- ENTPD2 (ectonucleoside triphosphate diphosphohydrolase 2)
- MUC2 (mucin 2, oligomeric mucus/gel-forming)
- IGHV3-9 (immunoglobulin heavy variable 3-9)
- CAPN1 (calpain 1)
- IL1B (interleukin 1 beta)
- CD4 (CD4 molecule)
- MAPK10 (mitogen-activated protein kinase 10)
- NELFCD (negative elongation factor complex member C/D)
- CALM3 (calmodulin 3)
- CALM2 (calmodulin 2)
- CALM1 (calmodulin 1)
- TSN (translin)
- TRIB1 (tribbles pseudokinase 1)
- OCLN (occludin)
- HNRNPU (heterogeneous nuclear ribonucleoprotein U)
- CXCL2 (C-X-C motif chemokine ligand 2)
- PTPN11 (protein tyrosine phosphatase non-receptor type 11)
- RAB3D (RAB3D, member RAS oncogene family)
- CFP (complement factor properdin)
- CFAP74 (cilia and flagella associated protein 74)
- CXCL3 (C-X-C motif chemokine ligand 3)
- DECR1 (2,4-dienoyl-CoA reductase 1)
- UPRT (uracil phosphoribosyltransferase homolog)
- REG1A (regenerating family member 1 alpha)
- CD1D (CD1d molecule)
- TSPO (translocator protein)
- CTSL (cathepsin L)
- YME1L1 (YME1 like 1 ATPase)
- CCL20 (C-C motif chemokine ligand 20)
- RAD51C (RAD51 paralog C)
- HSPA4 (heat shock protein family A (Hsp70) member 4)
- XRCC2 (X-ray repair cross complementing 2)
- TNF (tumor necrosis factor)
- CTSB (cathepsin B)
- TP53INP1 (tumor protein p53 inducible nuclear protein 1)
- CUL1 (cullin 1)
- HSP90AA1 (heat shock protein 90 alpha family class A member 1)
- SPSB1 (splA/ryanodine receptor domain and SOCS box containing 1)
- SI (sucrase-isomaltase)
- ALPG (alkaline phosphatase, germ cell)
- ALPP (alkaline phosphatase, placental)
- ALPL (alkaline phosphatase, biomineralization associated)
- SERPINA2 (serpin family A member 2 (gene/pseudogene))
- ICAM2 (intercellular adhesion molecule 2)
- HLA-DRB1 (major histocompatibility complex, class II, DR beta 1)
- CXCL8 (C-X-C motif chemokine ligand 8)
- IFNG (interferon gamma)
- GNLY (granulysin)
- TNFRSF11A (TNF receptor superfamily member 11a)
- PTPN3 (protein tyrosine phosphatase non-receptor type 3)
- LEP (leptin)
- SELENBP1 (selenium binding protein 1)
- TJP1 (tight junction protein 1)
- ALB (albumin)
- TLR2 (toll like receptor 2)
- ODC1 (ornithine decarboxylase 1)
- STAT3 (signal transducer and activator of transcription 3)
- APOLD1 (apolipoprotein L domain containing 1)
- CHRM3 (cholinergic receptor muscarinic 3)
- IGHV4-39 (immunoglobulin heavy variable 4-39)
- CDIPT (CDP-diacylglycerol--inositol 3-phosphatidyltransferase)
- CSF1 (colony stimulating factor 1)
- A2M (alpha-2-macroglobulin)
- DDX19B (DEAD-box helicase 19B)
- PEPD (peptidase D)
- ADK (adenosine kinase)
- RASA1 (RAS p21 protein activator 1)
- IL18 (interleukin 18)
- CRP (C-reactive protein)
- GUSB (glucuronidase beta)
- CARD17P (caspase recruitment domain family member 17, pseudogene)
- P4HB (prolyl 4-hydroxylase subunit beta)
- NBPF10 (NBPF member 10)
- NOX1 (NADPH oxidase 1)
- MGAM (maltase-glucoamylase)
- FN1 (fibronectin 1)
- RAD50 (RAD50 double strand break repair protein)
- ICAM3 (intercellular adhesion molecule 3)
- ADSL (adenylosuccinate lyase)
- RDX (radixin)
- CKM (creatine kinase, M-type)
- HK2 (hexokinase 2)
- PTS (6-pyruvoyltetrahydropterin synthase)
- CENPV (centromere protein V)
